Organism: Dictyostelium discoideum
Source: Gene Ontology annotations
Aspect: molecular function
Evidence codes: IBA biological aspect of ancestor; IEA electronic annotation

Genes annotated directly (3):
- atg4-1 (autophagy protein 4): enables, IEA; IBA
- atg4-2 (autophagy protein 4): enables, IEA; IBA
- DDB_G0283753 (hypothetical protein): enables, IEA; IBA

GO term: protein-phosphatidylethanolamide deconjugating activity
Catalysis of the reaction: [protein]-C-terminal L-amino acid-glycyl-phosphatidylethanolamide + H2O = [protein]-C-terminal L-amino acid-glycine + a 1,2-diacyl-sn-glycero-3-phosphoethanolamine. An example of this reaction is the removal of ATG8 from membranes to which it is covalently linked to a phosphatidylethanolamid via its terminal glycine residue.
Identifier: GO:0019786
Synonyms: Atg8-specific protease activity
Parent terms: is a hydrolase activity; is a catalytic activity, acting on a protein
